Organism: Homo sapiens
Source: Human Phenotype Ontology gene annotations

Genes with this phenotype in their diseases (5):
- AEBP1 (AE binding protein 1): Classical-like Ehlers-Danlos syndrome type 2 (ORPHA:536532, occasional)
- CAV1 (caveolin 1): partial lipodystrophy, congenital cataracts, and neurodegeneration syndrome (OMIM:606721, 1/2)
- NGLY1 (N-glycanase 1): congenital disorder of deglycosylation 1 (OMIM:615273)
- PSMC3 (proteasome 26S subunit, ATPase 3): deafness, cataract, impaired intellectual development, and polyneuropathy (OMIM:619354, 3/3)
- TUBB4A (tubulin beta 4A class IVa): Primary dystonia, DYT4 type (ORPHA:98805, frequent); torsion dystonia 4 (OMIM:128101)

Phenotype: Sunken cheeks
Lack or loss of the soft tissues between the zygomata and mandible.
Identifier: HP:0009938
Synonyms: Depressed cheeks; Hollow cheeks
Parent terms: is a Abnormal cheek morphology
